Phenotype: vertebral column
Species: Danio rerio
Database: ZFIN single-gene phenotypes, by affected structure or process
Identifier: ZFA:0001559
Parent terms: is a anatomical entity; is a anatomical cluster; part of postcranial axial skeleton
Child terms with annotated genes: Weberian apparatus (11); vertebra (103); intervertebral ligament (2)
Aspect: zebrafish anatomy

Genes whose perturbation gives this phenotype (102):
- 3m76: (increased curvature) 3m76<stl94/stl94> ZDB-PUB-201209-13
- 4m99: (increased curvature) 4m99<stl205/stl205> ZDB-PUB-201209-13
- abcc6a (ATP binding cassette subfamily C member 6a): (curved) abcc6a<hu4958/hu4958> ZDB-PUB-150312-4; (anatomical space mineralized) abcc6a<hu4958/hu4958> ZDB-PUB-150312-4; (bone mineralization increased occurrence) abcc6a<hu4958/hu4958> ZDB-PUB-150312-4; 9 more
- adamts9 (ADAM metallopeptidase with thrombospondin type 1 motif, 9): (kinked) adamts9<ecu8/ecu8> (TU) ZDB-PUB-190406-18; (increased curvature) adamts9<stl316/stl316> ZDB-PUB-201209-13; (kinked) adamts9<ecu9/ecu9> (TU) ZDB-PUB-190406-18; 2 more
- aldh1a2 (aldehyde dehydrogenase 1 family, member A2): (anterior region decreased length) aldh1a2<nz15/nz15> (TU) ZDB-PUB-110719-34; (anterior region decreased length) aldh1a2<i26/i26> ZDB-PUB-110719-34; (anterior region decreased length) aldh1a2<i26/+>; aldh1a2<nz15/+> (TU) ZDB-PUB-110719-34
- b9d2 (B9 domain containing 2): (rotational curvature) b9d2<uab17/uab17> (AB) ZDB-PUB-221220-6; (rotational curvature) AB + CRISPR1-b9d2 + CRISPR2-b9d2 + CRISPR3-b9d2 + CRISPR4-b9d2 ZDB-PUB-221220-6; (increased curvature) AB + CRISPR1-b9d2 + CRISPR2-b9d2 + CRISPR3-b9d2 + CRISPR4-b9d2 ZDB-PUB-221220-6; 1 more
- bbs2 (Bardet-Biedl syndrome 2): (curved) bbs2<lri82/lri82> ZDB-PUB-201217-8; (kinked) bbs2<lri82/lri82> ZDB-PUB-201217-8
- bbs5 (Bardet-Biedl syndrome 5): (rotational curvature) bbs5<uab22/uab22> (AB) ZDB-PUB-211202-8; (increased curvature) bbs5<uab22/uab22> (AB) ZDB-PUB-211202-8
- bhu: (increased curvature) bhu<stl97/stl97> ZDB-PUB-201209-13
- cby1 (chibby 1, beta catenin antagonist): (kinked) cby1<zf3473/zf3473>; li1Tg (AB/TL) ZDB-PUB-201120-5; (asymmetrically curved) cby1<zf3473/zf3473>; li1Tg (AB/TL) ZDB-PUB-201120-5
- cc2d2a (coiled-coil and C2 domain containing 2A): (increased curvature) cc2d2a<uab16/uab16> (AB) ZDB-PUB-221220-6
- ccdc57 (coiled-coil domain containing 57): (increased curvature) ccdc57<tft168N/tft168N> ZDB-PUB-230303-42; (increased curvature) ccdc57<zf4095/zf4095> (AB) ZDB-PUB-230122-6; (rotational curvature) ccdc57<tft168N/tft168N> ZDB-PUB-230303-42; 17 more
- celsr1a (cadherin EGF LAG seven-pass G-type receptor 1a): (increased curvature) celsr1a<t31786/t31786> (TU) ZDB-PUB-200128-13
- cep290 (centrosomal protein 290): (increased curvature) cep290<uab18/uab18> (AB) ZDB-PUB-221220-6; (rotational curvature) cep290<uab18/uab18> (AB) ZDB-PUB-221220-6; (curved lateral) cep290<fh297/fh297> ZDB-PUB-190411-9; 2 more
- cfap20 (cilia and flagella associated protein 20): (kinked) cfap20<ua5025/ua5025> (AB) ZDB-PUB-221105-1; (asymmetrically curved) cfap20<ua5025/ua5025> (AB) ZDB-PUB-221105-1; (increased curvature) cfap20<ua5025/ua5025> (AB) ZDB-PUB-221105-1; 1 more
- cfap298 (cilia and flagella associated protein 298): (anterior region curved) cfap298<tm304/tm304> ZDB-PUB-221202-6; (posterior region curved) cfap298<tm304/tm304> ZDB-PUB-221202-6; (curved dorsal) cfap298<tm304/tm304> ZDB-PUB-221202-6; 3 more
- chst6 (carbohydrate sulfotransferase 6): (kinked) chst6<ibg3/ibg3> (AB) ZDB-PUB-241207-2; (kinked) chst6<ibg2/ibg2> (AB) ZDB-PUB-241207-2; (kinked) chst6<ibg1/ibg1> (AB) ZDB-PUB-241207-2
- col1a1a (collagen, type I, alpha 1a): (decreased length) col1a1a<dc124/+> (AB) ZDB-PUB-180418-64; (asymmetrically curved) col1a1a<dc124/+> (AB) ZDB-PUB-220315-18; (kinked) col1a1a<dc124/+> (AB) ZDB-PUB-220315-18; 1 more
- col1a2 (collagen, type I, alpha 2): (morphology) col1a2<dmh15/+> ZDB-PUB-180808-7; (condensed) col1a2<dmh15/+> ZDB-PUB-180808-7; (ligament composition) col1a2<sa17981/sa17981> ZDB-PUB-180808-7
- col27a1a (collagen, type XXVII, alpha 1a): (curved lateral) WT + MO1-col27a1a + MO2-col27a1a ZDB-PUB-100105-32
- col8a1a (collagen, type VIII, alpha 1a): (spatial deviation) col8a1a<vu41/vu41>; nu12Tg ZDB-PUB-140210-27; (spatial deviation) WT + MO2-col8a1a ZDB-PUB-140210-27; (osteoblast mislocalised) col8a1a<vu41/vu41>; b1212Tg ZDB-PUB-140210-27; 2 more
- crtap (cartilage associated protein): (deformed) crtap<upv1/upv1> ZDB-PUB-200403-81; (antero-posteriorly flattened) crtap<upv1/upv1> ZDB-PUB-200403-81
- cyp26b1 (cytochrome P450 family 26 subfamily B member 1): (ossified) cyp26b1<t24295/t24295> ZDB-PUB-081022-34
- daw1 (dynein assembly factor with WD repeats 1): (asymmetrically curved) daw1<b1403/b1403> (AB) ZDB-PUB-220622-4; (kinked) daw1<b1403/b1403> (AB) ZDB-PUB-220622-4
- dlx3b (distal-less homeobox 3b): (curved) dlx3b<zf3269/zf3269> ZDB-PUB-200304-17; (kinked) dlx3b<zf3269/zf3269> ZDB-PUB-200304-17
- dmrt3a (doublesex and mab-3 related transcription factor 3a): (curved lateral) dmrt3a<chk2/chk2> (TU) ZDB-PUB-231115-4
- dnaaf1 (dynein axonemal assembly factor 1): (increased curvature) dnaaf1<zf3430/zf3430> ZDB-PUB-201201-1; (rotational curvature) dnaaf1<zf3430/zf3430> ZDB-PUB-201201-1; (kinked) dnaaf1<zf3430/zf3430> ZDB-PUB-201201-1
- dnah10 (dynein axonemal heavy chain 10): (increased curvature) AB + CRISPR2-dnah10 + CRISPR3-dnah10 + CRISPR4-dnah10 + CRISPR5-dnah10 ZDB-PUB-211217-15; (kinked) AB + CRISPR2-dnah10 + CRISPR3-dnah10 + CRISPR4-dnah10 + CRISPR5-dnah10 ZDB-PUB-211217-15; (increased curvature) dnah10<ut28/ut28> (AB) ZDB-PUB-211217-15; 3 more
- dstyk (dual serine/threonine and tyrosine protein kinase): (kinked) dstyk<zf3306/zf3306> (AB) ZDB-PUB-200128-2; (increased curvature) dstyk<zf3306/zf3306> (AB) ZDB-PUB-200128-2; (kinked) dstyk<s739/s739> ZDB-PUB-200130-13; 4 more
- dync1li1 (dynein, cytoplasmic 1, light intermediate chain 1): (curved) dync1li1<y151/y151> ZDB-PUB-241003-2
- dync2i2 (dynein 2 intermediate chain 2): (decreased length) AB + MO1-dync2i2 ZDB-PUB-200625-4
- elv: (increased curvature) elv<stl314/stl314> ZDB-PUB-201209-13; (increased curvature) elv<stl326/stl326> ZDB-PUB-201209-13
- exosc3 (exosome component 3): (decreased length) WT + MO1-exosc3 ZDB-PUB-180825-7; (curved lateral) WT + MO1-exosc3 ZDB-PUB-180825-7
- falkor: (increased curvature) falkor<stl301/stl301> ZDB-PUB-201209-13
- gba1 (glucosylceramidase beta 1): (decreased amount) gba1<sa1621/sa1621> (AB) ZDB-PUB-200528-18; (increased amount) gba1<sa1621/sa1621> (AB) ZDB-PUB-200528-18
- hes6 (hes family bHLH transcription factor 6): (has fewer parts of type vertebra) hes6<zm00012575Tg/zm00012575Tg> (AB) ZDB-PUB-100726-3
- ids (iduronate 2-sulfatase): (curved dorsal) ids<ia200/ia200> ZDB-PUB-190223-15; (kinked) ids<ia200/ia200> ZDB-PUB-190223-15
- imoo: (increased curvature) imoo<stl320/stl320> ZDB-PUB-201209-13
- jag1a (jagged canonical Notch ligand 1a): (increased curvature) AB + MO6-jag1a ZDB-PUB-230601-32; (increased curvature) AB + MO7-jag1a ZDB-PUB-230601-32
- jag1b (jagged canonical Notch ligand 1b): (increased curvature) AB + MO9-jag1b ZDB-PUB-230601-32; (increased curvature) AB + MO3-jag1b ZDB-PUB-230601-32
- kai: (increased curvature) kai<stl299/stl299> ZDB-PUB-201209-13; (increased curvature) kai<stl298/stl298> ZDB-PUB-201209-13
- katnb1 (katanin regulatory subunit B1): (increased curvature) katnb1<mh102/mh102> ZDB-PUB-220920-11; (rotational curvature) katnb1<mh102/mh102> ZDB-PUB-220920-11
- kif6 (kinesin family member 6): (increased curvature) kif6<gw326/gw326> ZDB-PUB-141007-7; (increased curvature) kif6<gw329/gw329> ZDB-PUB-141007-7; (rotational curvature) kif6<gw328/gw328> ZDB-PUB-141007-7; 12 more
- kif7 (kinesin family member 7): (increased curvature) kif7<co63/co63> (AB) ZDB-PUB-210101-23; (curved) kif7<co63/co63> (AB) ZDB-PUB-210101-23; (increased curvature) kif7<co63/co63> (AB) ZDB-PUB-230528-45; 1 more
- lev: (increased curvature) lev<stl133/stl133> ZDB-PUB-201209-13
- lm-432: (increased curvature) lm-432<stl329/stl329> ZDB-PUB-201209-13
- lm1-116: (increased curvature) lm1-116<stl113/stl113> ZDB-PUB-201209-13
- lm1-343: (increased curvature) lm1-343<stl328/stl328> ZDB-PUB-201209-13
- lm1-372: (increased curvature) lm1-372<stl321/stl321> ZDB-PUB-201209-13
- lm1-411: (increased curvature) lm1-411<stl207/stl207> ZDB-PUB-201209-13
- lm1-421: (increased curvature) lm1-421<stl308/stl308> ZDB-PUB-201209-13
- lm1-422: (increased curvature) lm1-422<stl309/stl309> ZDB-PUB-201209-13
- lm1-584: (increased curvature) lm1-584<stl310/stl310> ZDB-PUB-201209-13
- lm2-136: (increased curvature) lm2-136<stl327/stl327> ZDB-PUB-201209-13
- lm2-307: (increased curvature) lm2-307<stl324/stl324> ZDB-PUB-201209-13
- lm2-383: (increased curvature) lm2-383<stl311/stl311> ZDB-PUB-201209-13
- lm2-387: (increased curvature) lm2-387<stl312/stl312> ZDB-PUB-201209-13
- lm2-439: (increased curvature) lm2-439<stl313/stl313> ZDB-PUB-201209-13
- lm2-474: (increased curvature) lm2-474<stl204/stl204> ZDB-PUB-201209-13
- lm2-591: (increased curvature) lm2-591<stl315/stl315> ZDB-PUB-201209-13
- lrp5 (low density lipoprotein receptor-related protein 5): (kinked) lrp5<biu102/biu102> (AB) ZDB-PUB-220921-10; (curved) lrp5<biu102/biu102> (AB) ZDB-PUB-220921-10
- mafbb (v-maf avian musculoaponeurotic fibrosarcoma oncogene homolog Bb): (curved) mafbb<zf3556/zf3556> (AB) ZDB-PUB-210407-42; (osteoclast increased distribution) mafbb<zf3556/zf3556> (AB) ZDB-PUB-210407-42
- mak (male germ cell-associated kinase): (bent) mak<s351/s351> ZDB-PUB-240530-15
- meox1 (mesenchyme homeobox 1): (curvature) meox1<tm26/tm26> (TU) ZDB-PUB-181003-18
- mks1 (MKS transition zone complex subunit 1): (increased curvature) mks1<uab12/uab12> (AB) ZDB-PUB-221220-6
- neu1 (neuraminidase 1): (curved) neu1<zf3377/zf3377> (RW) ZDB-PUB-200721-3
- ngs (notochord granular surface): (bone development disrupted) ngs<la835-2Tg/la835-2Tg> ZDB-PUB-121121-35; (bone development discontinuous) ngs<la835-2Tg/la835-2Tg> ZDB-PUB-121121-35
- nkx3-2 (NK3 homeobox 2): (malformed) nkx3-2<ua5011/ua5011> (AB) ZDB-PUB-200613-5
- npc2.1 (NPC intracellular cholesterol transporter 2, tandem duplicate 1): (kinked) npc2.1<y536/y536> (EKW) ZDB-PUB-210317-6; (increased curvature) npc2.1<y536/y536> (EKW) ZDB-PUB-210317-6
- nphp1 (nephronophthisis 1): (increased curvature) nphp1<uab20/uab20> (AB) ZDB-PUB-221220-6
- p3h1 (prolyl 3-hydroxylase 1): (deformed) p3h1<upv2/upv2> ZDB-PUB-200403-81; (antero-posteriorly flattened) p3h1<upv2/upv2> ZDB-PUB-200403-81
- piezo1 (piezo type mechanosensitive ion channel component 1 (Er blood group)): (curved) piezo1<ou2048/ou2048> ZDB-PUB-240124-4; (bone tissue mislocalised) piezo1<ou2048/ou2048> ZDB-PUB-240124-4; (bone tissue decreased amount) piezo1<ou2048/ou2048> ZDB-PUB-240124-4
- pkd2l1 (polycystic kidney disease 2-like 1): (skeletal system development decreased process quality) pkd2l1<icm02/icm02> (AB/TL) ZDB-PUB-180921-2; (increased curvature) pkd2l1<icm02/icm02> ZDB-PUB-230405-52; (increased angle to trunk) pkd2l1<icm02/+> ZDB-PUB-230405-52; 5 more
- plod2 (procollagen-lysine, 2-oxoglutarate 5-dioxygenase 2): (malformed) plod2<sa1768/sa1768> ZDB-PUB-160820-2
- ppp2r3b (protein phosphatase 2, regulatory subunit B'', beta): (rotational curvature) ppp2r3b<u1001/u1001> ZDB-PUB-230427-56; (increased curvature) ppp2r3b<u1001/u1001> ZDB-PUB-230427-56
- ptk7a (protein tyrosine kinase 7a): (increased curvature) ptk7a<hsc9/hsc9> ZDB-PUB-140904-9; (kinked) ptk7a<hsc9/hsc9> ZDB-PUB-140904-9; (asymmetrically curved) ptk7a<hsc9/hsc9> ZDB-PUB-160611-5; 8 more
- puff: (increased curvature) puff<stl206/stl206> ZDB-PUB-201209-13
- rabl3 (RAB, member of RAS oncogene family-like 3): (decreased thickness) rabl3<zf3183/zf3183> ZDB-PUB-190814-13; (curved) rabl3<zf3183/zf3183> ZDB-PUB-190814-13
- rpgrip1l (RPGRIP1 like): (increased curvature) rpgrip1l<uab15/uab15> (AB) ZDB-PUB-221220-6
- scd (stearoyl-CoA desaturase (delta-9-desaturase)): (decreased length) scd<zf3016/zf3016> (AB) ZDB-PUB-220308-14
- sh3pxd2b (SH3 and PX domains 2B): (curved) sh3pxd2b<zf3422/zf3422> (AB) ZDB-PUB-201126-3; (kinked) sh3pxd2b<zf3422/zf3422> (AB) ZDB-PUB-201126-3
- shoc2 (SHOC2 leucine rich repeat scaffold protein): (decreased width) shoc2<uky101/uky101> ZDB-PUB-181018-7
- slc6a9 (solute carrier family 6 member 9): (curved lateral) slc6a9<chk1/+> (TU) ZDB-PUB-231115-4; (curved lateral) slc6a9<chk1/chk1> (TU) ZDB-PUB-231115-4
- smok: (increased curvature) smok<stl98/stl98> ZDB-PUB-201209-13
- smyhc1 (slow myosin heavy chain 1): (kinked) smyhc1<stl584/+> ZDB-PUB-201006-8; (kinked) smyhc1<stl582/stl582> ZDB-PUB-201006-8
- sox6 (SRY-box transcription factor 6): (curved) sox6<i291/i291> ZDB-PUB-150212-2
- sp7 (Sp7 transcription factor): (increased curvature) sp7<hu2790/hu2790> ZDB-PUB-160320-10; (bone mineralization decreased process quality) sp7<hu2790/hu2790> ZDB-PUB-160320-10; (bone mineralization variability) sp7<hu2790/hu2790> ZDB-PUB-160320-10
- sspo (SCO-spondin): (bent) sspo<icm13/icm13> ZDB-PUB-200516-4; (increased curvature) sspo<icm13/icm13> ZDB-PUB-200516-4; (increased curvature) sspo<dmh4/+> ZDB-PUB-200511-1; 12 more
- stat3 (signal transducer and activator of transcription 3 (acute-phase response factor)): (joint dislocated) stat3<zf3574/zf3574> (AB) ZDB-PUB-220801-3; (joint fractured) stat3<zf3574/zf3574> (AB) ZDB-PUB-220801-3; (increased curvature) stat3<zf3574/zf3574> (AB) ZDB-PUB-220801-3; 9 more
- tats: (increased curvature) tats<stl306/stl306> ZDB-PUB-201209-13; (increased curvature) tats<stl208/stl208> ZDB-PUB-201209-13; (increased curvature) tats<stl101/stl101> ZDB-PUB-201209-13; 1 more
- tbx6 (T-box transcription factor 6): (increased curvature) tbx6<sa38869/sa38869> ZDB-PUB-201002-172
- tgfbr3 (transforming growth factor, beta receptor III): (bone mineralization delayed) tgfbr3<una202/una202>; y1Tg ZDB-PUB-210707-9
- tmem67 (transmembrane protein 67): (increased curvature) tmem67<uab14/uab14> (AB) ZDB-PUB-221220-6
- trappc11 (trafficking protein particle complex subunit 11): (curved) AB + MO1-trappc11 ZDB-PUB-230226-32
- trpm7 (transient receptor potential cation channel, subfamily M, member 7): (kinked) trpm7<j124e1/j124e1> ZDB-PUB-050413-15
- ttll11 (tubulin tyrosine ligase-like family, member 11): (asymmetrically curved) ttll11<zf3547/zf3547> ZDB-PUB-210528-2; (kinked) ttll11<zf3547/zf3547> ZDB-PUB-210528-2; (increased curvature) ttll11<zf3547/zf3547> ZDB-PUB-210528-2
- urp2 (urotensin II-related peptide): (bent) urp2<mhn4/mhn4> ZDB-PUB-230204-19
- uts2r3 (urotensin-2 receptor 3): (skeletal system development decreased process quality) uts2r3<ouc2014/ouc2014> ZDB-PUB-181114-25; (undulate) uts2r3<b1436/b1436> (AB) ZDB-PUB-221202-6; (posterior region curved) uts2r3<b1436/b1436> (AB) ZDB-PUB-221202-6; 7 more
- vangl2 (VANGL planar cell polarity protein 2): (rotational curvature) vangl2<hsc170Tg/hsc170Tg>; hsc105bTg/+; hsc185Tg/+ (TU) ZDB-PUB-220925-2; (increased curvature) vangl2<hsc170Tg/hsc170Tg>; hsc105bTg/+; hsc185Tg/+ (TU) ZDB-PUB-220925-2; (increased curvature) WT + MO1-vangl2 ZDB-PUB-241018-17
- wnt16 (wingless-type MMTV integration site family, member 16): (kinked) wnt16<zf3561/zf3561> (AB) ZDB-PUB-210703-25; (curved) wnt16<zf3561/zf3561> (AB) ZDB-PUB-210703-25; (increased curvature) wnt16<zf3561/zf3561> (AB) ZDB-PUB-210703-25
- zmynd10 (zinc finger, MYND-type containing 10): (kinked) zmynd10<zf3431/zf3431> ZDB-PUB-201201-1; (rotational curvature) zmynd10<zf3431/zf3431> ZDB-PUB-201201-1; (increased curvature) zmynd10<zf3431/zf3431> ZDB-PUB-201201-1
- znf526 (zinc finger protein 526): (bent) AB + CRISPR1-znf526 + CRISPR2-znf526 ZDB-PUB-210106-29

Further genes annotated to more specific terms (66):
- adgrg6 (adhesion G protein-coupled receptor G6)
- adrb3b (adrenoceptor beta 3b)
- atp6v1h (ATPase H+ transporting V1 subunit H)
- b3galt6 (beta-1,3-galactosyltransferase 6)
- bmp1a (bone morphogenetic protein 1a)
- bmp2a (bone morphogenetic protein 2a)
- bmp6 (bone morphogenetic protein 6)
- bmp7b (bone morphogenetic protein 7b)
- bncs
- cdkl5 (cyclin dependent kinase like 5)
- chd7 (chromodomain helicase DNA binding protein 7)
- clec11a (C-type lectin domain containing 11A)
- cmn (calymmin)
- col1a1b (collagen, type I, alpha 1b)
- col2a1a (collagen, type II, alpha 1a)
- comp (cartilage oligomeric matrix protein)
- csf1ra (colony stimulating factor 1 receptor, a)
- csf1rb (colony stimulating factor 1 receptor, b)
- ctsk (cathepsin K)
- dml
- duk
- efemp1 (EGF-like fibulin extracellular matrix protein 1)
- enpp1 (ectonucleotide pyrophosphatase/phosphodiesterase 1)
- entpd5a (ectonucleoside triphosphate diphosphohydrolase 5a)
- fap (fibroblast activation protein, alpha)
- fgfr3 (fibroblast growth factor receptor 3)
- foxc1a (forkhead box C1a)
- gdf5 (growth differentiation factor 5)
- gim
- gja1b (gap junction protein alpha 1b)
- gnav1 (guanine nucleotide binding protein (G protein) alpha v1)
- golgb1 (golgin B1)
- gpr137ba (G protein-coupled receptor 137Ba)
- hamp (hepcidin antimicrobial peptide)
- hmx1 (H6 family homeobox 1)
- hoxb13a (homeobox B13a)
- hoxb5a (homeobox B5a)
- hoxb6a (homeobox B6a)
- hoxc13a (homeobox C13a)
- hoxc6a (homeobox C6a)
- igfbp5a (insulin like growth factor binding protein 5a)
- kcnk5b (potassium two pore domain channel subfamily K member 5b)
- knz
- lgmn (legumain)
- lrif1 (ligand dependent nuclear receptor interacting factor 1)
- ltbp1 (latent transforming growth factor beta binding protein 1)
- mapk7 (mitogen-activated protein kinase 7)
- mitfa (melanocyte inducing transcription factor a)
- ptch2 (patched 2)
- pum2 (pumilio RNA-binding family member 2)
- rmrp
- rpz (rapunzel)
- rspo2 (R-spondin 2)
- scxa (scleraxis bHLH transcription factor a)
- shox (shox homeobox)
- slc39a8 (solute carrier family 39 member 8)
- slc40a1 (solute carrier family 40 member 1)
- smchd1 (structural maintenance of chromosomes flexible hinge domain containing 1)
- tgfb3 (transforming growth factor, beta 3)
- tmem38b (transmembrane protein 38B)
- tonsl (tonsoku-like, DNA repair protein)
- traf6 (TNF receptor-associated factor 6)
- tshr (thyroid stimulating hormone receptor)
- unm_tft72
- wrn (WRN RecQ like helicase)
- xpr1b (xenotropic and polytropic retrovirus receptor 1b)
